# forelimb morphogenesis

Organism: Rattus norvegicus
Source: Gene Ontology annotations
Aspect: biological process
Evidence codes: IEA electronic annotation; ISO sequence orthology

The process in which the anatomical structures of the forelimb are generated and organized. The forelimbs are the front limbs of an animal, e.g. the arms of a human.

Genes annotated directly (4):
- Nipbl (NIPBL, cohesin loading factor): involved in, IEA; ISO
- Sall1 (spalt-like transcription factor 1): acts upstream of or within, ISO | involved in, IEA
- Tfap2b (transcription factor AP-2 beta): involved in, ISO
- Sall3 (spalt-like transcription factor 3): acts upstream of or within, ISO | involved in, IEA

Genes annotated directly: acts upstream of or within, ISO (8):
Ark2c Fmn1 Gdf5 Hoxd10 Hoxd9 Tbx3 Tbx5 Tfap2a

Further genes annotated to more specific terms (34):
Aldh1a2, Alx3, Alx4, Atrx, Cacna1c, Crabp2, Ctnnb1, En1, Enpp1, Hoxa11, Hoxa13, Hoxa9, Hoxd11, Ift122, Lnpk, Lrp6, Mecom, Msx1, Msx2, Osr1, Osr2, Rdh10, Reck, Rpgrip1l, Rspo2,
Runx2, Shh, Shox2, Tp63, Twist1, Vps54, Wnt3, Wnt7a, Wnt9a

Identifier: GO:0035136
Parent terms: is a limb morphogenesis
Child terms with annotated genes: embryonic forelimb morphogenesis (36); post-embryonic forelimb morphogenesis (3)
